microRNA set: central nervous system vasculogenesis (GO:0022009)
Species: Rattus norvegicus
Database: miEAA, GO Annotations indirect mature

microRNAs (2):
rno-miR-200a-3p rno-miR-208a-3p
